Mef2c
Mus musculus, miEAA, miRTarBase mature

microRNAs (14):
mmu-miR-106a-5p, mmu-miR-106b-5p, mmu-miR-1192, mmu-miR-17-5p, mmu-miR-20a-5p, mmu-miR-20b-5p, mmu-miR-223-3p, mmu-miR-24-3p, mmu-miR-26a-5p, mmu-miR-27b-3p, mmu-miR-327, mmu-miR-495-3p, mmu-miR-5101, mmu-miR-93-5p
